# Terazosin

Organism: Homo sapiens
Source: Enrichr library MAGMA Drugs and Diseases
Set type: genes mapped to variants associated with a trait
Resource: https://github.com/nybell/drugsets/tree/main/DATA/GENESETS

Genes (10):
ADRA1D, CYP2C19, CYP3A5, ADRA1A, CYP3A4, CYP2C9, ADRA1B, CYP1A2, CYP2D6, HTT
